# Abnormal Hair Texture MP:0002074

Organism: Mus musculus
Source: Enrichr library MGI Mammalian Phenotype Level 4 2024
Set type: genes associated with a phenotype
Resource: http://www.informatics.jax.org/

Genes (23):
- Acd (adrenocortical dysplasia)
- Arpc4 (actin related protein 2/3 complex, subunit 4)
- Atp7a (ATPase, copper transporting, alpha polypeptide)
- C8ORF44-SGK3
- Cers4 (ceramide synthase 4)
- Dsg4 (desmoglein 4)
- Dsp (desmoplakin)
- Eda (ectodysplasin-A)
- Edar (ectodysplasin-A receptor)
- Edaradd (EDAR associated via death domain)
- Egfr (epidermal growth factor receptor)
- Foxq1 (forkhead box Q1)
- Gata3 (GATA binding protein 3)
- Hephl1 (hephaestin-like 1)
- Hoxc13 (homeobox C13)
- Ide (insulin degrading enzyme)
- Il2rb (interleukin 2 receptor, beta chain)
- Krt25 (keratin 25)
- Rad18 (RAD18 E3 ubiquitin protein ligase)
- Sgsh (N-sulfoglucosamine sulfohydrolase (sulfamidase))
- Supt7l (SPT7-like, STAGA complex gamma subunit)
- Tgfa (transforming growth factor alpha)
- Tgm3 (transglutaminase 3, E polypeptide)
